GO term: response to UV-C
Species: Xenopus tropicalis
Database: Gene Ontology annotations
Description: Any process that results in a change in state or activity of a cell or an organism (in terms of movement, secretion, enzyme production, gene expression, etc.) as a result of a UV-C radiation stimulus. UV-C radiation (UV-C light) spans the wavelengths 100 to 280 nm.
Identifier: GO:0010225
Synonyms: response to germicidal ultraviolet light stimulus; response to germicidal ultraviolet radiation stimulus; response to shortwave ultraviolet light stimulus; response to shortwave ultraviolet radiation stimulus; response to UV-C light stimulus; response to UV-C radiation stimulus
Parent terms: is a response to UV
Aspect: biological process
Evidence codes: IEA electronic annotation

Genes annotated directly (1):
- polh (polymerase (DNA directed), eta): acts upstream of or within, IEA
